Organism: Dictyostelium discoideum
Source: Gene Ontology annotations
Aspect: biological process
Further genes annotated only to more specific terms: 682
Evidence codes: IEA electronic annotation

Genes annotated directly (2):
- ubpA (UBP-type zinc finger-containing protein): involved in, IEA
- lis1 (WD40 repeat-containing protein): involved in, IEA

GO term: signaling
The entirety of a process in which information is transmitted within a biological system. This process begins with an active signal and ends when a cellular response has been triggered.
Identifier: GO:0023052
Synonyms: biological signaling; signaling process; signalling
Parent terms: is a regulation of biological process
Child terms with annotated genes: signal transduction (671); cell-cell signaling (34)
